Organism: Nakaseomyces glabratus CBS 138
Source: Gene Ontology annotations
Aspect: cellular component
Evidence codes: IEA electronic annotation

Genes annotated directly: part of, IEA (5):
CAGL0K00539g, CAGL0K03223g, CAGL0L02145g, CAGL0F04389g, CAGL0C05203g

GO term: clathrin adaptor complex
A membrane coat adaptor complex that links clathrin to a membrane.
Identifier: GO:0030131
Parent terms: is a AP-type membrane coat adaptor complex; part of clathrin coat
